GO term: Golgi vesicle budding
Species: Mus musculus
Database: Gene Ontology annotations
Description: The evagination of the Golgi membrane, resulting in formation of a vesicle.
Identifier: GO:0048194
Synonyms: Golgi-derived vesicle budding
Parent terms: is a vesicle budding from membrane; part of Golgi vesicle transport
Child terms with annotated genes: Golgi transport vesicle coating (4)
Aspect: biological process
Evidence codes: IBA biological aspect of ancestor; IEA electronic annotation; ISO sequence orthology; ISS sequence or structural similarity

Genes annotated directly (4):
- Golph3 (golgi phosphoprotein 3): involved in, ISS; IBA; IEA; ISO
- Golph3l (golgi phosphoprotein 3-like): involved in, IBA
- Prkci (protein kinase C, iota): involved in, ISO; IEA
- Myo18a (myosin XVIIIA): involved in, ISS; ISO

Further genes annotated to more specific terms (4):
- Arfgap2 (ARF GTPase activating protein 2)
- Arfgap3 (ARF GTPase activating protein 3)
- Gbf1 (golgi-specific brefeldin A-resistance factor 1)
- Tmed9 (transmembrane p24 trafficking protein 9)
